Organism: Homo sapiens
Source: ChEA3 tissue library, circulatory
Content: genes co-expressed with the factor in samples of this tissue

Co-expressed genes (300):
LIME1, HEXD, IDUA, P4HTM, ZBTB48, SYNGR1, HAGHL, RECQL5, ACBD4, POMT1, OXLD1, DENND6B, SELENOO, KMT5C, HSD11B1L, MIGA2, RFNG, VPS9D1, RP4-800G7.2, RHBDL1, UCN, ZNF707, ZNF446, ZFTRAF1, ADAMTS13,
HSD17B1, SCNN1D, PHF1, CCDC183, PCSK4, THAP7, CCDC102A, VPS37D, TMEM175, ATG4B, ABHD8, GAMT, ZNF865, ABHD14A, KLHL26, GLI4, GDF1, CTU1, HSD17B1P1, DXO, ZFHX2, SLC45A1, PEX11G, INCA1, RPL13AP20,
FBXL15, ACSF2, PEX39, PPP1R37, DNASE1L2, ENDOV, ZNF653, SLC10A3, MUTYH, ALOX12, TEPSIN, GNPTG, LMTK3, ASIC3, ZFP41, CYSRT1, TMUB2, PRICKLE3, FBXL8, ZFYVE28, TSNAXIP1, RP11-235E17.2, KIF28P, RHBDD3, UBE2O,
TP53I13, ZNF837, CARD9, CCDC154, SULT1A3, SIGIRR, PPP1R3F, LRRC75B, CLBA1, HEXIM2, URAHP, TOR2A, LMF1, SPSB3, KAT2A, SLC9A5, COL11A2, NPEPL1, TRAPPC14, SH3GL1P3, USP20, MGAT5B, FRS3, ZGLP1, FHIP1B,
ZFYVE27, METTL25B, PIGZ, CCDC106, FLT3LG, ENKD1, CBARP, FAM53A, RP11-34P13.15, D2HGDH, TCEA2, ZNF687, STARD10, RP4-669L17.8, SGSM2, SPPL2B, TMEM161A, ASPSCR1, TMEM240, PLEKHF1, LCAT, ANKRD23, OGFOD2, SAXO4, ABHD16B,
MAP3K10, MADCAM1, SPATA20, SIRT2, ASMTL, PLEKHH3, EEF1DP4, TMEM121, DUX4L50, AC018755.16, CFAP410, HCFC1R1, SLC2A8, C19orf81, ZNF775, SLC26A11, PGAP3, TRMT2A, SHARPIN, AP5Z1, ABCA7, HGS, CHAD, MIR1199, CACNB1,
FLYWCH1, TPRA1, CLDN15, TRADD, C16orf95, GPAA1P1, TBC1D17, CAPN10, TNFSF9, R3HDM4, FAM50B, DUSP8P5, NTN5, TRIM46, GRN, KIFC2, FBF1, NLGN2, CEL, ZFPM1, RP11-178C3.8, F8A2, ZDHHC1, TRIM74, MOB2,
GAPDHP45, PLPPR3, TUBG2, CTD-2135J3.4, FBXL9P, RP11-599B13.6, ZNF580, PIP5KL1, NFKBIL1, ZNHIT2, PHOSPHO1, SH2B1, FASTK, AC004754.3, BORCS8-MEF2B, TSPEAR, PLD3, TMEM86B, RP11-216L13.17, PDK2, PAOX, BAD, ZNF524, CTXN1, GJD3,
MAP1LC3A, SLC33A2, EPHB6, COMTD1, RP11-302M6.4, MARCHF9, ZNF692, NDUFS8, EVI5L, KCTD2, NEURL4, FAM3D, PLCD3, CERS1, C11orf91, CROCCP2, LRRC14, AC112497.1, TPGS1, EME2, NYAP1, EFNA3, C17orf100, ZNF821, RNF208,
RING1, MON1A, PEPD, RAB40C, ZNF768, SAP25, THAP8, TPRN, PGLS, TSNARE1, MEF2B, HYAL3, IL17RC, B3GALT6, PHC1P1, FAAP100, AC129492.1, FCHO1, SLC75A1, LRRC24, ACAP3, MMP25, COMMD5, TTC36, ECH1,
INPP5J, IMPDH1P10, TMEM259, ENGASE, DALRD3, PCED1A, ABCG4, NME3, GSTT2, DPP7, INPP5E, ARRDC1, FAM171A2, RP11-290H9.2, CSNK1G2, ATG2A, CMTM1, DNAAF19, NAT9, GAA, GNGT2, SAPCD1, TBC1D3D, SLC25A42, ARMC7,
TSSK6, FZR1, FOXA1, RP11-34P13.16, SNAPC4, LMNTD2, RNF166, FAM229A, SPHK2, QTRT1, KRTAP5-2, ZNF581, ZNF205, BORCS6, CCDC51, ZNF771, RP11-434D2.10, VMAC, RHBDF2, SH2B2, ZNF425, TCF25, FBXW9, CXXC1, TRAPPC5

Transcription factor: ZNF517 (zinc finger protein 517)
